# vacuole organization

Organism: Bos taurus
Source: Gene Ontology annotations
Aspect: biological process
Evidence codes: IBA biological aspect of ancestor; IEA electronic annotation

A process that is carried out at the cellular level which results in the assembly, arrangement of constituent parts, or disassembly of a vacuole.

Genes annotated directly (3):
- VPS11 (VPS11 core subunit of CORVET and HOPS complexes): involved in, IBA
- VPS4A (vacuolar protein sorting 4 homolog A): involved in, IBA
- VPS4B (vacuolar protein sorting 4 homolog B): involved in, IBA

Genes annotated directly: involved in, IEA (4):
- VPS16 (VPS16 core subunit of CORVET and HOPS complexes)
- RUFY4 (RUN and FYVE domain containing 4)
- VPS54 (VPS54 subunit of GARP complex)
- ATF2 (activating transcription factor 2)

Further genes annotated to more specific terms (97):
A0AAA9SC54 ABCA1 ACP2 AKTIP AMBRA1 AP4M1 ARFIP2 ARL8B ATG101 ATG12 ATG13 ATG14 ATG16L1 ATG16L2 ATG2A ATG3 ATG4A ATG4B ATG4D ATG5 ATG7 ATG9A ATG9B ATP10B BECN1
BECN2 BNIP3 CHMP3 CLN3 CLN5 CLVS1 CLVS2 CORO1A DNAJC16 ELAPOR1 EMC6 FHIP1B GAA GABARAP GABARAPL1 GABARAPL2 GBA1 GNPTAB GRN HOOK1 HOOK2 HOOK3 HPS4 IFI47 IRGQ
LAMTOR1 LRRK2 LYSET LYST MAP1LC3A MAP1LC3B MYO7A OSBPL10 OSBPL9 PDZD8 PIK3C3 PIKFYVE RAB19 RAB1A RAB1B RAB20 RAB23 RAB33A RAB34 RAB39A RAB7A RAB7B RB1CC1 RETREG2 RETREG3
STBD1 STING1 TFE3 TFEB TMEM106B TMEM175 TMEM63A TP53INP1 TP53INP2 TPCN2 TRAF6 TRIM32 UBQLN1 UBQLN2 ULK1 ULK3 VMP1 WDR45 WDR45B WIPI2 YKT6 ZFYVE26

Identifier: GO:0007033
Synonyms: vacuole organisation
Parent terms: is a organelle organization
Child terms with annotated genes: lytic vacuole organization (42); vacuole fusion (2); autophagosome organization (57)
